Hereditary sensory and autonomic neuropathy due to TECPR2 mutation ORPHA:320385
Homo sapiens, Enrichr library Orphanet Augmented 2021

Set type: genes associated with a disease
Resource: http://www.orphadata.org/

Genes (101):
CXCR1, RERE, NLRP9P1, DYSF, TOM1L2, AP2A1, EXTL3, ZNF516, KIAA0513, MINDY1, SLC45A4, FAM168A, VPS9D1, NTNG2, RTN1, PGLYRP1, PACS2, PADI2, TAS2R40, PIP5K1C, SIRPA, GPR162, KRT8P26, PINK1, CCDC149,
LMTK1, PHF21A, CAMK2G, ZBTB4, SIK3, MTURN, REPS2, WDTC1, TNK2, NATD1, RNF24, EPS15L1, ZBTB47, FRY, EPHB1, CACNA1E, ZER1, GAB2, TRAPPC12, CMTM5, FAM157A, SEPTIN5, CMTM2, KDM4B, NHSL2,
IQSEC1, ZSWIM8, C10orf105, UBXN6, FLT1P1, DENND5A, TMCC1, ABR, MARCHF8, MTMR3, ZFAND3, KIAA0232, ALPL, ARHGEF40, TRIM8, TMCC2, ADD1, PACS1, MSL1, SNN, WWC3, SEC14L1, MGRN1, IQCE, KCNH7,
VPS8, ARHGEF11, TECPR1, MECP2, WDFY3, GLT1D1, MEGF9, ITPK1, PLPPR2, PLEKHG3, MARK4, KY, MARCHF2, IRAG1, CALCOCO1, EHD3, KATNIP, TECPR2, CCDC92, EVI5L, INKA2, CSF2RBP1, ATOSB, PLEKHM1, LRRC4,
MARF1
